Set: skeletal muscle fiber development (GO:0048741)
Species: Danio rerio
Database: FishEnrichr library GO Biological Process GeneRIF Predicted zscore
Set type: genes predicted for the term from their co-expression with genes already linked to it

Genes (102):
actc2, actn2b, ajuba, akt2, amotl2a, atoh8, atp1a2a, atp2a1, bmp10, boc, cap2, cav1, cav3, cavin1b, ccdc80, cdh2, cdo1, chrnd, col12a1a, col18a1a, col1a1b, col2a1b, col4a5, creb3l2, ctnna1,
dtnba, dusp6, ehd1b, fzd2, gapdh, gas6, gata5, hspb11, hspg2, inppl1a, ism1, itga5, itgb1a, jam3b, kcnh6a, kitlga, ldb3a, lrrc39, ltbp3, lum, mcamb, mdka, mef2ca, meis1b, mical2a,
mmp14a, mmp2, msrb3, mustn1b, mybpc1, mybpc2b, mylpfa, myo18aa, myo18ab, myo1cb, myo1ea, myo5b, net1, ngs, nme2b.2, nppa, nppb, pard6gb, pdlim7, pgk1, plod1a, plxnb2a.1, popdc1, popdc2, ppp2r3a,
rapsn, rnf207b, rock2a, rtn4a, scn1ba, smad1, smyd1b, smyhc1, sox9a, sparc, stac3, tbx20, tgfb3, tmod4, tnnt2a, tnnt3a, tp53bp2a, tpm4a, trim63a, trpv4, unc45b, uqcrb, vclb, vdac2, wls,
yap1, ybx1
